PPP1R2P4 (Homo sapiens): relations recorded in curated interaction databases

PPP1R2P4 interacts with ADRM1 (BioGRID) [PMID 22863883]; PSMD13 (BioGRID) [PMID 22863883]; TXNL1 (BioGRID) [PMID 22863883]; UCHL5 (BioGRID) [PMID 22863883].